Organism: Mus musculus
Source: Enrichr library MGI Mammalian Phenotype Level 4 2024
Set type: genes associated with a phenotype
Resource: http://www.informatics.jax.org/

Genes (11):
Cxcr2, C3ar1, S100a4, Icam2, Spred1, Fyn, Gnai2, Il1rl1, Csf2rb, Inpp5d, Ccr3

Set: Abnormal Eosinophil Physiology MP:0002465
